GPD2
Homo sapiens, Harmonizome dataset Pathway Commons Protein-Protein Interactions

glycerol-3-phosphate dehydrogenase 2 (mitochondrial). The protein encoded by this gene localizes to the inner mitochondrial membrane and catalyzes the conversion of glycerol-3-phosphate to dihydroxyacetone phosphate, using FAD as a cofactor. Along with GDP1, the encoded protein constitutes the glycerol phosphate shuttle, which reoxidizes NADH formed during glycolysis. Two transcript variants encoding the same protein have been found for this gene.[provided by RefSeq, Jan 2010] (NCBI Entrez Gene Database, 2820)

Link: http://www.ncbi.nlm.nih.gov/gene/2820
Set type: interacting protein
Association: protein-protein associations from low-throughput or high-throughput protein-protein interaction data
Measurement: association by data aggregation

Genes (127):
- DHX9 (DExH-box helicase 9)
- SCD (stearoyl-CoA desaturase)
- HSPA9 (heat shock protein family A (Hsp70) member 9)
- RFC1 (replication factor C subunit 1)
- NUMA1 (nuclear mitotic apparatus protein 1)
- NUP205 (nucleoporin 205)
- NOC2L (NOC2 like nucleolar associated transcriptional repressor)
- NOLC1 (nucleolar and coiled-body phosphoprotein 1)
- MSH2 (mutS homolog 2)
- ZNF300 (zinc finger protein 300)
- XRCC5 (X-ray repair cross complementing 5)
- CTNNB1 (catenin beta 1)
- SUN2 (Sad1 and UNC84 domain containing 2)
- ALDOA (aldolase, fructose-bisphosphate A)
- SLC2A1 (solute carrier family 2 member 1)
- RPS3 (ribosomal protein S3)
- ADGRF5 (adhesion G protein-coupled receptor F5)
- TECR (trans-2,3-enoyl-CoA reductase)
- NUP93 (nucleoporin 93)
- MYO6 (myosin VI)
- MYO1C (myosin IC)
- DDX21 (DExD-box helicase 21)
- PRKN (parkin RBR E3 ubiquitin protein ligase)
- CCDC9 (coiled-coil domain containing 9)
- EFTUD2 (elongation factor Tu GTP binding domain containing 2)
- L3MBTL3 (L3MBTL histone methyl-lysine binding protein 3)
- RPS27L (ribosomal protein S27 like)
- DHX33 (DEAH-box helicase 33)
- CTNNA1 (catenin alpha 1)
- NDUFS1 (NADH:ubiquinone oxidoreductase core subunit S1)
- NUP98 (nucleoporin 98 and 96 precursor)
- ENOX2 (ecto-NOX disulfide-thiol exchanger 2)
- ETFB (electron transfer flavoprotein subunit beta)
- E2F3 (E2F transcription factor 3)
- SHOC2 (SHOC2 leucine rich repeat scaffold protein)
- SLC25A3 (solute carrier family 25 member 3)
- NOTCH3 (notch receptor 3)
- SMPD4 (sphingomyelin phosphodiesterase 4)
- TFRC (transferrin receptor)
- LRPPRC (leucine rich pentatricopeptide repeat containing)
- MSH6 (mutS homolog 6)
- STT3A (STT3 oligosaccharyltransferase complex catalytic subunit A)
- RBSN (rabenosyn, RAB effector)
- PRKDC (protein kinase, DNA-activated, catalytic subunit)
- AFG3L2 (AFG3 like matrix AAA peptidase subunit 2)
- ETFA (electron transfer flavoprotein subunit alpha)
- SEC61A1 (SEC61 translocon subunit alpha 1)
- IMMT (inner membrane mitochondrial protein)
- PCLO (piccolo presynaptic cytomatrix protein)
- SLC25A10 (solute carrier family 25 member 10)
- SLC25A4 (solute carrier family 25 member 4)
- NUCLEOLIN (nucleolin multifunctional protein)
- TCF7L2 (transcription factor 7 like 2)
- TRRAP (transformation/transcription domain associated protein)
- CEBPZ (CCAAT enhancer binding protein zeta)
- ATP1A1 (ATPase Na+/K+ transporting subunit alpha 1)
- LMNA (lamin A/C)
- DOCK8 (dedicator of cytokinesis 8)
- NCAPG (non-SMC condensin I complex subunit G)
- RHOT1 (ras homolog family member T1)
- ALB (albumin)
- ITGB1 (integrin subunit beta 1)
- CPT1A (carnitine palmitoyltransferase 1A)
- NPLOC4 (NPL4 homolog, ubiquitin recognition factor)
- LBR (lamin B receptor)
- ATAD3A (ATPase family AAA domain containing 3A)
- PMM1 (phosphomannomutase 1)
- TMEM33 (transmembrane protein 33)
- ATP2A2 (ATPase sarcoplasmic/endoplasmic reticulum Ca2+ transporting 2)
- HLTF (helicase like transcription factor)
- HSPA6 (heat shock protein family A (Hsp70) member 6)
- HNRNPU (heterogeneous nuclear ribonucleoprotein U)
- KAT2A (lysine acetyltransferase 2A)
- HELLS (helicase, lymphoid specific)
- DDB1 (damage specific DNA binding protein 1)
- INTS3 (integrator complex subunit 3)
- MYO1B (myosin IB)
- ALPI (alkaline phosphatase, intestinal)
- POLG (DNA polymerase gamma, catalytic subunit)
- RB1 (RB transcriptional corepressor 1)
- UBA52 (ubiquitin A-52 residue ribosomal protein fusion product 1)
- HSPA5 (heat shock protein family A (Hsp70) member 5)
- NAT10 (N-acetyltransferase 10)
- EEF1A1 (eukaryotic translation elongation factor 1 alpha 1)
- XRCC6 (X-ray repair cross complementing 6)
- SFMBT1 (Scm like with four mbt domains 1)
- SMARCA1 (SNF2 related chromatin remodeling ATPase 1)
- ZNF148 (zinc finger protein 148)
- KDM1A (lysine demethylase 1A)
- UBC (ubiquitin C)
- TNXB (tenascin XB)
- INTS5 (integrator complex subunit 5)
- SUMO2 (small ubiquitin like modifier 2)
- GPAM (glycerol-3-phosphate acyltransferase, mitochondrial)
- AHCTF1 (AT-hook containing transcription factor 1)
- SLC25A6 (solute carrier family 25 member 6)
- MDM2 (MDM2 proto-oncogene)
- HADHA (hydroxyacyl-CoA dehydrogenase trifunctional multienzyme complex subunit alpha)
- ZBED4 (zinc finger BED-type containing 4)
- IMPA1 (inositol monophosphatase 1)
- MATR3 (matrin 3)
- FAF2 (Fas associated factor family member 2)
- ZC3H11A (zinc finger CCCH-type containing 11A)
- RHOT2 (ras homolog family member T2)
- AKAP8 (A-kinase anchoring protein 8)
- TRIM28 (tripartite motif containing 28)
- KRT14 (keratin 14)
- WRN (WRN RecQ like helicase)
- RAB13 (RAB13, member RAS oncogene family)
- PARP1 (poly(ADP-ribose) polymerase 1)
- DDX41 (DEAD-box helicase 41)
- TCERG1 (transcription elongation regulator 1)
- MYBBP1A (MYB binding protein 1a)
- TRIM23 (tripartite motif containing 23)
- SLC16A3 (solute carrier family 16 member 3)
- GTPBP2 (GTP binding protein 2)
- SP1 (Sp1 transcription factor)
- AGPAT5 (1-acylglycerol-3-phosphate O-acyltransferase 5)
- PGAP1 (post-GPI attachment to proteins inositol deacylase 1)
- ACADS (acyl-CoA dehydrogenase short chain)
- INTS6 (integrator complex subunit 6)
- KRT9 (keratin 9)
- DHCR7 (7-dehydrocholesterol reductase)
- KRT1 (keratin 1)
- SLC27A4 (solute carrier family 27 member 4)
- SLC25A5 (solute carrier family 25 member 5)
- CLASP1 (cytoplasmic linker associated protein 1)
